Organism: Homo sapiens
Source: Probes & Drugs

Targets (25):
- MAPT (microtubule associated protein tau): biochemical pActivity 4.75
- MEN1 (menin 1): biochemical pActivity 5.05
- LEF: biochemical pActivity 4.75
- BRCA1 (BRCA1 DNA repair associated): biochemical pActivity 4.7
- LMNA (lamin A/C): biochemical pActivity 7.25
- CASP1 (caspase 1): biochemical pActivity 5.4
- CYP3A4 (cytochrome P450 family 3 subfamily A member 4): biochemical pActivity 4.7
- KDM4E (lysine demethylase 4E): biochemical pActivity 4.7
- HIF1A (hypoxia inducible factor 1 subunit alpha): biochemical pActivity 5.0
- RECQL (RecQ like helicase): biochemical pActivity 4.5
- CYP2D6 (cytochrome P450 family 2 subfamily D member 6 (gene/pseudogene)): biochemical pActivity 5.1
- GROS: biochemical pActivity 4.8
- CASP7 (caspase 7): biochemical pActivity 5.5
- CYP1A2 (cytochrome P450 family 1 subfamily A member 2): biochemical pActivity 4.9
- IMPA1 (inositol monophosphatase 1): biochemical pActivity 4.85
- GROL: biochemical pActivity 4.8
- TST (thiosulfate sulfurtransferase): biochemical pActivity 5.01
- ALDH1A1 (aldehyde dehydrogenase 1 family member A1): biochemical pActivity 4.5
- MAPK1 (mitogen-activated protein kinase 1): biochemical pActivity 4.4
- FFP: biochemical pActivity 4.1
- ACHE (acetylcholinesterase (Yt blood group)): biochemical pActivity 4.95
- KMT2A (lysine methyltransferase 2A): biochemical pActivity 5.05
- HSD17B10 (hydroxysteroid 17-beta dehydrogenase 10): biochemical pActivity 4.7
- BLM (BLM RecQ like helicase): biochemical pActivity 4.4
- HPGD (15-hydroxyprostaglandin dehydrogenase): biochemical pActivity 4.5

Compound: HARMALOL
